Gene list: Nephrotic syndrome
Species: Homo sapiens
Database: Harmonizome dataset WikiPathways Pathways 2024
Description: Xref MGI. (Human Disease Ontology, DOID_1184)
Link: https://www.wikipathways.org/pathways/WP4758.html
Set type: pathway
Association: protein-pathway associations from curated pathways
Measurement: association by literature curation

Genes (45):
- COL4A5 (collagen type IV alpha 5 chain)
- WT1 (WT1 transcription factor)
- LMNA (lamin A/C)
- PLCE1 (phospholipase C epsilon 1)
- GPC5 (glypican 5)
- PDSS2 (decaprenyl diphosphate synthase subunit 2)
- WDR73 (WD repeat domain 73)
- ANLN (anillin, actin binding protein)
- NPHS1 (NPHS1 adhesion molecule, nephrin)
- LAMB2 (laminin subunit beta 2)
- MYH9 (myosin heavy chain 9)
- NPHS2 (NPHS2 stomatin family member, podocin)
- COL4A4 (collagen type IV alpha 4 chain)
- SYNPO (synaptopodin)
- CTLA4 (cytotoxic T-lymphocyte associated protein 4)
- PMM2 (phosphomannomutase 2)
- SCARB2 (scavenger receptor class B member 2)
- PTPRO (protein tyrosine phosphatase receptor type O)
- ALG1 (ALG1 chitobiosyldiphosphodolichol beta-mannosyltransferase)
- TTC21B (tetratricopeptide repeat domain 21B)
- ITGA3 (integrin subunit alpha 3)
- TRPC6 (transient receptor potential cation channel subfamily C member 6)
- ACTN4 (actinin alpha 4)
- PODXL (podocalyxin like)
- SMARCAL1 (SNF2 related chromatin remodeling annealing helicase 1)
- EMP2 (epithelial membrane protein 2)
- CD151 (CD151 molecule (Raph blood group))
- INF2 (inverted formin 2)
- MYO1E (myosin IE)
- COQ6 (coenzyme Q6, monooxygenase)
- COQ2 (coenzyme Q2, polyprenyltransferase)
- COQ8B (coenzyme Q8B)
- ARHGDIA (Rho GDP dissociation inhibitor alpha)
- CD2AP (CD2 associated protein)
- E2F3 (E2F transcription factor 3)
- ITGB4 (integrin subunit beta 4)
- ZMPSTE24 (zinc metallopeptidase STE24)
- YARS1 (tyrosyl-tRNA synthetase 1)
- APOL1 (apolipoprotein L1)
- ARHGAP24 (Rho GTPase activating protein 24)
- CYP11B2 (cytochrome P450 family 11 subfamily B member 2)
- COL4A3 (collagen type IV alpha 3 chain)
- PAX2 (paired box 2)
- LMX1B (LIM homeobox transcription factor 1 beta)
- CUBN (cubilin)
